# induced hyperactivity

Organism: Mus musculus
Source: Mouse Genome Informatics, Mammalian Phenotype annotations of single-gene genotypes

increased physical activity following stimulation such as handling, touching or noise

Genes whose perturbation gives this phenotype (32):
- Rtl4 (retrotransposon Gag like 4): Rtl4<tm1.1Fuis>/Rtl4<tm1.1Fuis> PMID:26402067
- Oprm1 (opioid receptor, mu 1): Oprm1<tm1Jep>/Oprm1<tm1Jep> PMID:15355329; Oprm1<tm1Jep>/Oprm1<+> PMID:15355329
- Gria4 (glutamate receptor, ionotropic, AMPA4 (alpha 4)): Gria4<tm1Yfkk>/Gria4<tm1Yfkk> PMID:20662939
- Cplx2 (complexin 2): Cplx2<tm1Bros>/Cplx2<tm1Bros> PMID:20412316
- Map6 (microtubule-associated protein 6): Map6<tm1Job>/Map6<tm1Job> PMID:23002183
- Tph2 (tryptophan hydroxylase 2): Tph2<tm1Bdr>/Tph2<tm1Bdr> PMID:19520831
- Taar1 (trace amine-associated receptor 1): Taar1<tm1Mmil>/Taar1<tm1Mmil> PMID:22114263
- Disc1 (disrupted in schizophrenia 1): Disc1<tm1Kozo>/Disc1<tm1Kozo> PMID:21903668
- tip (tippy): tip/tip
- Dlgap2 (DLG associated protein 2): Dlgap2<tm1.1Ssfg>/Dlgap2<tm1.1Ssfg> PMID:25071926
- Lmo4 (LIM domain only 4): Lmo4<Gt(RRO142)Byg>/Lmo4<+> PMID:20618444
- Cm (coloboma deletion region): Cm/+ PMID:8612329
- Hfe (homeostatic iron regulator): Hfe<tm1.1Gfn>/Hfe<tm1.1Gfn> PMID:16491649
- gro47: gro47/gro47 PMID:12955145
- gro46: gro46/gro46 PMID:12955145
- Fabp7 (fatty acid binding protein 7, brain): Fabp7<tm1Owad>/Fabp7<tm1Owad> PMID:18001149
- Eif4h (eukaryotic translation initiation factor 4H): Eif4h<Gt(Ex279)Byg>/Eif4h<Gt(Ex279)Byg> PMID:22234171
- gro27: gro27/gro27 PMID:12955145
- Ifit2 (interferon-induced protein with tetratricopeptide repeats 2): Ifit2<tm1.1Gcs>/Ifit2<tm1.1Gcs> PMID:22615570
- Ddc (dopa decarboxylase): Ddc<tm1.1Nwlh>/Ddc<tm1.1Nwlh> PMID:23275025
- Prrt2 (proline-rich transmembrane protein 2): Prrt2<tm1a(KOMP)Wtsi>/Prrt2<tm1a(KOMP)Wtsi> PMID:28007585
- Srr (serine racemase): Srr<rgsc1872>/Srr<rgsc1872> PMID:19483194
- Kcnj6 (potassium inwardly-rectifying channel, subfamily J, member 6): Kcnj6<wv>/Kcnj6<wv>
- hipr: hipr/hipr PMID:22948668
- Gria1 (glutamate receptor, ionotropic, AMPA1 (alpha 1)): Gria1<tm1Rsp>/Gria1<tm1Rsp> PMID:20699120
- Cars2 (cysteinyl-tRNA synthetase 2, mitochondrial): Cars2<m1Btlr>/Cars2<m1Btlr>
- Shank3 (SH3 and multiple ankyrin repeat domains 3): Shank3<tm1.1Pfw>/Shank3<+>
- Ifnar1 (interferon (alpha and beta) receptor 1): Ifnar1<tm1Agt>/Ifnar1<tm1Agt> PMID:9696838
- Nlgn2 (neuroligin 2): Nlgn2<tm1.1Gchn>/Nlgn2<tm1.1Gchn> PMID:29859117
- Cacna2d2 (calcium channel, voltage-dependent, alpha 2/delta subunit 2): Cacna2d2<du>/Cacna2d2<du> PMID:4111750; Cacna2d2<du>/Cacna2d2<du> PMID:4177347
- Adgrl3 (adhesion G protein-coupled receptor L3): Adgrl3<Gt(S17-5H1)Sor>/Adgrl3<Gt(S17-5H1)Sor> PMID:22575564
- Srgap3 (SLIT-ROBO Rho GTPase activating protein 3): Srgap3<tm1.1Zi>/Srgap3<tm1.1Zi> PMID:22820399

Further genes annotated to more specific terms (16):
- Htr6 (5-hydroxytryptamine (serotonin) receptor 6)
- Pomc (pro-opiomelanocortin-alpha)
- Fscn1 (fascin actin-bundling protein 1)
- Ccdc7a (coiled-coil domain containing 7A)
- Ggt1 (gamma-glutamyltransferase 1)
- tmgc20
- Alkal2 (ALK and LTK ligand 2)
- Drd4 (dopamine receptor D4)
- hy1 (hydrocephalus 1)
- Oca2 (oculocutaneous albinism II)
- Ppp1r1b (protein phosphatase 1, regulatory inhibitor subunit 1B)
- Mrpl3 (mitochondrial ribosomal protein L3)
- Slc6a1 (solute carrier family 6 (neurotransmitter transporter, GABA), member 1)
- nur1
- tmgc12
- Cers6 (ceramide synthase 6)

Identifier: MP:0008911
Parent terms: is a hyperactivity
Child terms with annotated genes: hyperactivity elicited by ethanol administration (8); nervous (7); hyperactivity elicited by feed restriction (2)
